2-LTR circle formation
Homo sapiens, Harmonizome dataset Reactome Pathways 2024

Link: https://reactome.org/PathwayBrowser/#/R-HSA-164843
Set type: pathway
Association: protein-pathway associations from curated pathways
Measurement: association by literature curation

Genes (7):
XRCC5 BANF1 LIG4 PSIP1 XRCC4 HMGA1 XRCC6
